# PMC2235195__F1

Organism: Homo sapiens
Source: Harmonizome dataset PFOCR Pathway Figure Associations 2024
Set type: pathway
Association: protein-pathway associations extracted from figures in published literature
Measurement: association by literature curation

RA synthesis pathway (Pathway Figure Optical Character Recognition, )

Genes (7):
CYP26B1, RXRA, RARB, CYP26C1, RXRB, CYP26A1, RARA

Study: PMC2235195
Link: https://pfocr.wikipathways.org/figures/PMC2235195__F1.html
